# CIC (capicua transcriptional repressor)

Organism: Homo sapiens
Source: ChEA3 tissue library, cervix
Content: genes co-expressed with the factor in samples of this tissue

Co-expressed genes (300):
TNRC18, ARHGAP23, SBF1, LMNA, FBRS, FAM53B, SBNO2, ARHGEF1, MAP3K6, PPP6R2, RAI1, SIPA1, PLXNB2, ATP13A2, ZNF703, PLXNB3, STRN4, HSPG2, CORO1B, CEP170B, MEX3D, AGRN, SACK1H, ARHGEF10L, PDLIM7,
LRCH4, BOK, LMF2, CSNK1G2, MRTFA, TNK2, SLC75A1, BICRA, EGLN2, GNA11, MXD4, GPC1, ACAP3, KDM4B, TTYH3, FBXW5, MIB2, DAPK3, ARHGAP45, BCAR1, SCAF1, PPP1R12C, CTBP1, PRR12, GAK,
EEIG1, GUK1, TRADD, GIPC1, JUND, ZNF787, TGFB1, PML, PRRC2A, RNPEPL1, PIP5K1C, ZC3H7B, PHRF1, STARD3, FBXL19, ZBTB7B, TMEM132A, HDAC7, HCFC1, CNOT12, NAPA, DGKQ, ARHGAP4, CCDC188, AP2A1,
TLN1, SEPTIN9, MED16, ARAP1, MINK1, ERBB2, SCRIB, MYO1C, MAML1, HDAC5, ARID1A, PLXNB1, UBXN6, SNRNP70, ACTN4, PRKD2, HSF1, HELZ2, PHF1, MAP3K3, DGKZ, DVL1, REXO1, CTDSP1, GSDMD,
RAPGEF1, MED15, PFKL, ZFYVE28, EPS8L2, R3HDM4, ZC3H3, CDC42EP4, CASZ1, KHSRP, DAB2IP, NOTCH3, PLEKHG5, AMN, HS6ST1, CCDC61, PKD1P5, LLGL1, TOLLIP, TCF3P1, KEAP1, FCRL6, H1-10, BRD1, TYK2,
MBD3, TSC2, ATXN7L3, STK11IP, MGRN1, ABHD17A, DTX2, KLF16, GTPBP6, MAPKAPK2, IER5L, IRF2BP1, PGAP6, GNB2, SLC2A4RG, CTSD, PGAP3, MEF2D, RGL2, DGCR2, TRABD, PTOV1, CORO7, NCOR2, EPHB4,
NACC2, AKT1, RHBDF1, NIBAN2, NHERF2, NOTCH1, ZNF513, CASKIN2, NECTIN2, ZBTB4, ZNF628, PPEF2, KMT2B, ERF, PLD2, GMEB2, PTBP1, FOSL2, IP6K1, LRP10, CAPN15, SLC66A2, PLEKHN1, MOB2, TP53I13,
MTSS2, AP5Z1, NCDN, GNAI2, DVL3, TYMP, ZNF282, RP5-1187M17.10, PLEKHM2, MGAT4B, PKP3, TUBGCP6, TP73, SPSB1, STK40, CUEDC1, ANAPC2, MICALL2, SCX, EVPL, ATP2A3, SLC39A13, SREBF2, RABL6, MTCH1,
TMEM259, SELENOO, ALG12, PER1, NDST1, CEP131, PNPLA2, TCIRG1, CAVIN3, TRIM28, RAB11FIP3, PNPLA6, DCAF15, KLHL21, DMPK, CHMP1A, NELFB, SGSM3, GZMM, ZMIZ2, RELB, PTPN23, OGFR, BAG6, INAFM1,
ARHGDIA, FLNA, NLRC5, MAP3K11, SHB, RAB11B, BRAT1, FGFR3, DOT1L, HSPB1, PNKP, BRF1, SLC38A10, ARRDC1, RP11-8L18.3, FLYWCH1, MIDN, FHIP2B, RNH1, LIMS2, FRMD8, GRK6, ECE1, SECTM1, ZNF865,
PTP4A3, ZNF512B, TTLL12, ZNF598, STK25, DTX2P1, CD5, SSBP4, SLC4A2, SAMD4B, TRIP6, ABHD8, JUP, ARHGAP1, UBA7, RAVER1, LASP1, MAP3K10, CDR2L, ARHGAP33, BAIAP2, VWA1, SH3GL1, CD151, ARHGAP27,
NRSN1, TLX2, GAL3ST3, MVD, C1QC, RARG, PARP10, BAX, HDAC10, DUSP7, RP11-686D22.10, ZDHHC8, PPP6R1, PKD1, ITPKC, CRIP2, SPEG, MAP1S, MAPK8IP3, SIGLEC1, NBEAL2, LIME1, TMC6, TRAF7, VPS37C
